Relations of Homo sapiens DYNC2LI1 in curated interaction databases, through Pathway Commons

DYNC2LI1 interacts with ARL14EP (BioGRID) [PMID 35271311]; ART3 (BioGRID) [PMID 26186194]; BAG3 (IntAct) [PMID 21252941]; BSG (BioGRID) [PMID 26186194]; CCL26 (HPRD) [PMID 11907264]; CLEC2D (IntAct/BioGRID) [PMID 28514442, 33961781]; CLIP4 (BioGRID) [PMID 34133714]; CUL3 (BioGRID) [PMID 35563538]; DCDC2 (IntAct/BioGRID) [PMID 32296183]; DCTN1 (IntAct/HPRD) [PMID 12401177, 21252941]; DYNC1H1 (BioGRID) [PMID 35271311]; DYNC2H1 (IntAct/BioGRID) [PMID 11907264, 12432068, 28514442, 31451806, 33961781, 35271311]; DYNC2I1 (IntAct/BioGRID) [PMID 31451806, 35271311]; DYNC2I2 (IntAct/BioGRID) [PMID 31451806, 35271311]; DYNLL1 (IntAct/BioGRID) [PMID 31451806, 35271311]; DYNLL2 (BioGRID) [PMID 35271311]; DYNLRB1 (IntAct/BioGRID) [PMID 28718761, 31451806, 35271311]; DYNLT1 (BioGRID) [PMID 35271311]; DYNLT2B (BioGRID) [PMID 35271311]; EPHA1 (IntAct/BioGRID) [PMID 28514442, 33961781]; GYPA (BioGRID) [PMID 33961781]; HNF4A (BIND) [PMID 14988562]; INSYN2A (BioGRID) [PMID 33961781]; KIFC1 (BioGRID) [PMID 35271311]; LAMP2 (IntAct/BioGRID) [PMID 28514442, 33961781].
DYNC2LI1 interacts with MAGEA9 (BioGRID) [PMID 33961781]; MAGEA9B (BioGRID) [PMID 33961781]; NMRAL1 (BioGRID) [PMID 31796584]; NPTN (BioGRID) [PMID 33961781]; PCYOX1 (IntAct/BioGRID) [PMID 28514442, 33961781]; PLEKHA4 (BioGRID) [PMID 31091453]; POLR2F (IntAct/BioGRID) [PMID 26496610]; PRKN (BioGRID) [PMID 35256949]; PRMT6 (BioGRID) [PMID 26186194]; QKI (BioGRID) [PMID 33961781]; RAB6A (HPRD) [PMID 12401177]; SOD1 (IntAct) [PMID 21252941]; SPACA1 (BioGRID) [PMID 26186194, 33961781]; SSR2 (BioGRID) [PMID 33961781]; TRIM58 (BioGRID) [PMID 25241935]; TTC19 (IntAct/BioGRID) [PMID 28514442]; TTC3 (IntAct/BioGRID) [PMID 28514442, 33961781]; VRK3 (BioGRID) [PMID 28927264]; WDR5 (IntAct/BioGRID) [PMID 26496610]; ZNG1A (BioGRID) [PMID 26186194].
DYNC2LI1 is in a complex with DYNC2H1 (CORUM) [PMID 25205765]; DYNC2I1 (CORUM) [PMID 25205765]; DYNC2I2 (CORUM) [PMID 25205765]; DYNLL1 (CORUM) [PMID 25205765]; DYNLL2 (CORUM) [PMID 25205765]; DYNLRB1 (CORUM) [PMID 25205765]; DYNLRB2 (CORUM) [PMID 25205765]; DYNLT1 (CORUM) [PMID 25205765]; DYNLT2B (CORUM) [PMID 25205765]; DYNLT3 (CORUM) [PMID 25205765]; NUDCD3 (CORUM) [PMID 25205765].